H1-10 (Homo sapiens): relations recorded in MSigDB transcription factor motif sets

H1-10 has its expression controlled by GTF3A; MAX; MAZ; MYC; NF1; PAX4; SPI1; ZBTB14.